Organism: Xenopus tropicalis
Source: Gene Ontology annotations
Aspect: molecular function
Evidence codes: IBA biological aspect of ancestor

Genes annotated directly (1):
- csad: enables, IBA

GO term: sulfinoalanine decarboxylase activity
Catalysis of the reaction: 3-sulfino-L-alanine = hypotaurine + CO2.
Identifier: GO:0004782
Synonyms: sulphinoalanine decarboxylase activity
Parent terms: is a carboxy-lyase activity
